# GRB2 events in EGFR signaling

Organism: Homo sapiens
Source: miEAA, miRPathDB Reactome mature

microRNAs (20):
- hsa-let-7a-5p
- hsa-miR-152-3p
- hsa-miR-200a-3p
- hsa-miR-30d-3p
- hsa-miR-145-5p
- hsa-miR-146a-5p
- hsa-miR-376c-3p
- hsa-miR-433-3p
- hsa-miR-3143
- hsa-miR-139-5p
- hsa-miR-200c-3p
- hsa-miR-143-3p
- hsa-miR-30a-3p
- hsa-miR-18a-3p
- hsa-miR-27a-3p
- hsa-miR-4632-3p
- hsa-miR-200b-3p
- hsa-miR-181a-5p
- hsa-miR-30e-3p
- hsa-miR-543
